Organism: Saccharomyces cerevisiae S288C
Source: Saccharomyces Genome Database phenotype annotations

Genes whose perturbation gives this phenotype (7):
- YDR524C-B (uncharacterized protein): null, systematic mutation set PMID:27693354
- RTF1 (RNA polymerase-associated protein): null, systematic mutation set PMID:27693354
- CDC48 (AAA family ATPase CDC48): conditional, classical genetics, 0.46-fold decrease in phenylalanine relative to wt PMID:36761826
- CTK3 (Ctk3p): null, systematic mutation set PMID:27693354
- YPT7 (Rab family GTPase YPT7): null, systematic mutation set PMID:27693354
- RKM4 (ribosomal lysine N-methyltransferase): null, systematic mutation set PMID:27693354
- TAF10 (Taf10p): null, systematic mutation set PMID:27693354

Phenotype: chemical compound accumulation: decreased (phenylalanine)
Parent terms: is a chemical compound accumulation: decreased
